Organism: Homo sapiens
Source: Orphanet rare diseases and associated genes

Associated genes (1):
- PGK1 (phosphoglycerate kinase 1): disease-causing germline mutation(s), PMID:1547346

Disease: Glycogen storage disease due to phosphoglycerate kinase 1 deficiency
A rare inborn errors of metabolism characterized by variable combinations of non-spherocytic hemolytic anemia, myopathy, and various central nervous system abnormalities.
Identifier: ORPHA:713
Parent terms: is a Glycogen storage disease; is a Neurometabolic disease; is a Muscular glycogenosis; is a Rare syndromic intellectual disability without multiple congenital anomalies/dysmorphic syndrome; is a Hemolytic anemia due to a disorder of glycolytic enzymes
